ARF5 (Homo sapiens): relations recorded in MSigDB transcription factor motif sets

ARF5 has its expression controlled by ESR1; PAX4; RORA; SP1.